# CEPshVL(WBbt:0004925)

Organism: Caenorhabditis elegans
Source: WormEnrichr library Anatomic Associations WormBase 2018
Set type: genes associated with an anatomical structure

Genes (9):
- hlh-17 (Helix-loop-helix protein 17)
- inx-11 (Innexin;Innexin-11)
- inx-13 (Innexin)
- inx-3 (Innexin-3)
- inx-5 (Innexin-5)
- nas-11 (Zinc metalloproteinase nas-11)
- nhr-57 (Nuclear hormone receptor family member nhr-57)
- ptr-10 (SSD domain-containing protein)
- sng-1 (Synaptogyrin homolog 1)
